# varicocele

Organism: Caenorhabditis elegans
Source: Alliance of Genome Resources disease annotations
Evidence codes: IEA electronic annotation

A condition characterized by the dilated tortuous veins of the SPERMATIC CORD with a marked left-sided predominance. Adverse effect on male fertility occurs when varicocele leads to an increased scrotal (and testicular) temperature and reduced testicular volume.

Associated genes (4):
- ccm-3 (Programmed cell death protein 10 homolog): marker via orthology, IEA based on Pdcd10 (Rno)
- hsp-90 (Heat shock protein 90): marker via orthology, IEA based on Hsp90aa1 (Rno)
- hsp-60 (Chaperonin homolog Hsp-60, mitochondrial;Heat shock protein 60): marker via orthology, IEA based on Hspd1 (Rno)
- hif-1 (Hypoxia-inducible factor 1;PAS domain-containing protein): marker via orthology, IEA based on Hif1a (Rno)

Identifier: DOID:12337
Synonyms: scrotal varices; Varicoceles
Parent terms: is a vascular disease; is a male reproductive system disease; is a pelvic varices
